radicals
Homo sapiens, Harmonizome dataset GeneRIF Biological Term Annotations

Set type: biological term
Association: gene-biological term associations from literature-supported statements describing functions of genes
Measurement: association by literature curation

Genes (29):
- ATM (ATM serine/threonine kinase)
- CDC42 (cell division cycle 42)
- NFKB1 (nuclear factor kappa B subunit 1)
- TGFB1 (transforming growth factor beta 1)
- PON1 (paraoxonase 1)
- CP (ceruloplasmin)
- TF (transferrin)
- GSTP1 (glutathione S-transferase pi 1)
- CAT (catalase)
- CETN2 (centrin 2)
- MPO (myeloperoxidase)
- TNFRSF6B (TNF receptor superfamily member 6b)
- CYB5A (cytochrome b5 type A)
- COMMD1 (copper metabolism domain containing 1)
- UCP3 (uncoupling protein 3)
- UCP2 (uncoupling protein 2)
- MAPK3 (mitogen-activated protein kinase 3)
- PTGS2 (prostaglandin-endoperoxide synthase 2)
- TP53 (tumor protein p53)
- PTGFR (prostaglandin F receptor)
- MAPT (microtubule associated protein tau)
- MAPK1 (mitogen-activated protein kinase 1)
- IFNG (interferon gamma)
- RAC2 (Rac family small GTPase 2)
- SELENOP (selenoprotein P)
- HMOX1 (heme oxygenase 1)
- SMAD3 (SMAD family member 3)
- CAVIN1 (caveolae associated protein 1)
- SOD1 (superoxide dismutase 1)
